# pyrimidine nucleobase biosynthetic process (GO:0019856)

Organism: Saccharomyces cerevisiae
Source: YeastEnrichr library GO Biological Process 2018
Set type: genes annotated to a Gene Ontology biological process

Genes (10):
- CPA2 (carbamoyl-phosphate synthase (glutamine-hydrolyzing) CPA2)
- URA1 (dihydroorotate dehydrogenase)
- URA10 (orotate phosphoribosyltransferase URA10)
- URA2 (bifunctional carbamoylphosphate synthetase/aspartate transcarbamylase)
- URA3 (orotidine-5'-phosphate decarboxylase)
- URA4 (dihydroorotase)
- URA5 (orotate phosphoribosyltransferase URA5)
- URA6 (bifunctional uridylate/adenylate kinase)
- URA7 (CTP synthase URA7)
- URA8 (CTP synthase URA8)
